# neuron cellular homeostasis

Organism: Drosophila melanogaster
Source: Gene Ontology annotations
Aspect: biological process
Evidence codes: IGI genetic interaction; IMP mutant phenotype

The cellular homeostatic process that preserves a neuron in a stable, differentiated functional and structural state.

Genes annotated directly (26):
- alc (alicorn): involved in, IMP PMID:18562613
- Ank2 (Ankyrin 2): involved in, IGI with Ank2 PMID:22153373
- bgm (bubblegum): involved in, IMP PMID:26893370
- cac (cacophony): involved in, IMP PMID:25811491
- comt (comatose): involved in, IMP PMID:25519897
- Csp (Cysteine string protein): involved in, IGI with GluRIIC PMID:25859184
- Dark (Death-associated APAF1-related killer): involved in, IGI with Ank2 PMID:22153373
- Debcl (Death executioner Bcl-2): involved in, IGI with Ank2 PMID:22153373
- DJ-1alpha (DJ-1alpha): involved in, IMP PMID:19723328
- ebi (ebi): involved in, IMP PMID:22666340
- egr (eiger): involved in, IGI with Ank2 PMID:22153373
- Galphaq (G protein alpha subunit q): involved in, IGI with GluRIIC PMID:25859184
- Gba1a (Glucocerebrosidase 1a): involved in, IGI with Gba1b PMID:27019408
- Gba1b (Glucocerebrosidase 1b): involved in, IGI with Gba1a PMID:27019408
- Gyf (Gigyf): involved in, IGI with Atg1, Atg13 PMID:26086452
- hll (heimdall): involved in, IMP PMID:26893370
- Manf (Mesencephalic astrocyte-derived neurotrophic factor): involved in, IMP PMID:19164766
- mt:ATPase6 (mitochondrial ATPase subunit 6): involved in, IMP PMID:16421301
- park (parkin): involved in, IMP PMID:17687034
- Plc21C (Phospholipase C at 21C): involved in, IGI with GluRIIC PMID:25859184
- sesB (stress-sensitive B): involved in, IMP PMID:16421301
- Sln (Silnoon): involved in, IMP PMID:35177854
- srl (spargel): involved in, IMP PMID:28407521
- Syx17 (Syntaxin 17): involved in, IMP PMID:23671310
- Torsin (torsin): involved in, IMP PMID:16967506
- wgn (wengen): involved in, IGI with Ank2 PMID:22153373

Further genes annotated to more specific terms (5):
DAT, Vha13, VhaAC45RP, Dop1R1, Dop1R2

Identifier: GO:0070050
Synonyms: neuron maintenance
Parent terms: is a cellular homeostasis
Child terms with annotated genes: synaptic vesicle lumen acidification (2); regulation of presynaptic cytosolic calcium ion concentration (3)
